Organism: Caenorhabditis elegans
Source: WormEnrichr library GO Biological Process 2018
Set type: genes annotated to a Gene Ontology biological process

Genes (14):
hst-3.1, ZK563.7, rib-1, glct-6, apy-1, glct-5, hst-3.2, glct-4, sqv-3, sqv-8, glct-3, glct-1, rib-2, glct-2

Set: proteoglycan biosynthetic process (GO:0030166)
